Organism: Homo sapiens
Source: Enrichr library Pfam InterPro Domains
Set type: genes whose proteins contain a domain or belong to a family
Resource: ftp://ftp.ebi.ac.uk/pub/databases/interpro/

Genes (11):
DNTT, IPR002934, OAS2, OAS3, PAPOLA, PAPOLB, PAPOLG, TENT4A, TENT4B, TUT4, TUT7

Gene list: DNA pol beta
